ACVR2B (Homo sapiens): relations recorded in curated interaction databases

ACVR2B interacts with ACVR1 (BioGRID/HPRD) [PMID 9748228, 33961781]; ACVR1B (BioGRID/HPRD) [PMID 8612709, 8622651, 16845371, 33961781]; ACVR2A (BioGRID/HPRD) [PMID 9748228, 33961781]; ADGRG5 (IntAct/BioGRID) [PMID 28514442]; ATP2A3 (BioGRID) [PMID 33961781]; BMP10 (BioGRID) [PMID 22718755]; BMP2 (BioGRID) [PMID 24337809]; BMP6 (BioGRID) [PMID 10504300]; BMP7 (BioGRID/HPRD) [PMID 9748228]; BMPR1A (BioGRID) [PMID 33961781]; C2CD2L (BioGRID) [PMID 33961781]; C3orf52 (BioGRID) [PMID 33961781]; CANX (BioGRID) [PMID 35271311]; CD79B (IntAct/BioGRID) [PMID 28514442, 33961781]; CDC37 (BioGRID) [PMID 33961781]; CDKAL1 (BioGRID) [PMID 33961781]; CLCN3 (BioGRID) [PMID 33961781]; CNGA3 (IntAct/BioGRID) [PMID 28514442]; CRIPTO (BioGRID) [PMID 28126904]; DDR1 (BioGRID) [PMID 33961781]; DENND6A (BioGRID) [PMID 33961781]; DLK1 (IntAct/BioGRID) [PMID 26186194, 28514442, 33961781]; DNAJC19 (BioGRID) [PMID 33961781]; ENG (BioGRID) [PMID 9872992]; ERBIN (BioGRID) [PMID 15123239].
ACVR2B interacts with FBXO7 (BioGRID) [PMID 27503909]; FMN2 (BioGRID) [PMID 33961781]; FSTL1 (IntAct) [PMID 20860622]; GDF11 (IntAct/BioGRID/HPRD) [PMID 16845371, 21054789, 33961781]; GDF2 (BioGRID) [PMID 22718755]; GDF5 (BioGRID/HPRD) [PMID 8702914]; GINM1 (IntAct/BioGRID) [PMID 28514442]; GRPR (IntAct/BioGRID) [PMID 28514442, 33961781]; HEPACAM2 (IntAct/BioGRID) [PMID 28514442]; HNRNPL (BioGRID) [PMID 28611215]; HSP90AA1 (BioGRID) [PMID 22939624]; HSP90AB1 (IntAct) [PMID 22939624]; IGSF1 (BioGRID/HPRD) [PMID 11266516]; IL17RB (IntAct/BioGRID) [PMID 28514442]; IL17RC (IntAct/BioGRID) [PMID 28514442]; IL4R (IntAct/BioGRID) [PMID 28514442]; INHBA (BIND/IntAct/BioGRID/HPRD) [PMID 8242742, 9202237, 12660162, 20860622, 22267736]; INHBB (BioGRID/HPRD) [PMID 9202237, 33961781]; INHBC (HPRD) [PMID 12651901]; IQSEC2 (BioGRID) [PMID 33961781]; IZUMO1 (IntAct/BioGRID) [PMID 28514442, 33961781]; KCNE3 (BioGRID) [PMID 33961781]; KCNT2 (BioGRID) [PMID 33961781]; KIR3DL2 (IntAct/BioGRID) [PMID 28514442]; KIRREL1 (BioGRID) [PMID 33961781].
ACVR2B interacts with LDLRAD4 (IntAct/BioGRID) [PMID 26186194, 28514442]; LRRIQ1 (IntAct/BioGRID) [PMID 28514442, 33961781]; MANSC1 (IntAct/BioGRID) [PMID 28514442]; MARCHF4 (BioGRID) [PMID 33961781]; MARCHF7 (BioGRID) [PMID 33961781]; MARK3 (BioGRID) [PMID 33961781]; MAS1 (IntAct/BioGRID) [PMID 28514442]; MRAP2 (IntAct/BioGRID) [PMID 28514442]; MSTN (IntAct/BioGRID/HPRD) [PMID 11459935, 23829672]; MVD (BioGRID) [PMID 35271311]; MXD4 (HPRD) [PMID 16845371]; NDUFA3 (BioGRID) [PMID 33961781]; NLRX1 (BioGRID) [PMID 33961781]; NODAL (BioGRID) [PMID 28126904]; PAK1 (BioGRID) [PMID 33961781]; PCDHGA5 (IntAct/BioGRID) [PMID 28514442, 33961781]; PCDHGB4 (IntAct/BioGRID) [PMID 28514442]; PDGFRB (IntAct/BioGRID) [PMID 28514442]; PEG10 (BioGRID) [PMID 15611116]; PIK3R3 (BioGRID) [PMID 33961781]; PKN3 (BioGRID) [PMID 33961781]; PLEKHH3 (BioGRID) [PMID 33961781]; PSMD14 (BioGRID) [PMID 31685442]; PTGER3 (IntAct/BioGRID) [PMID 26186194, 28514442, 33961781]; PTPRF (BioGRID) [PMID 33961781].
ACVR2B interacts with RAB6B (BioGRID) [PMID 33961781]; RGMB (BioGRID) [PMID 15671031]; RIPK4 (BioGRID) [PMID 33961781]; RNF149 (BioGRID) [PMID 33961781]; ROR2 (BioGRID) [PMID 33961781]; RUSF1 (IntAct/BioGRID) [PMID 28514442]; SLC12A7 (BioGRID) [PMID 33961781]; SLC20A1 (BioGRID) [PMID 33961781]; SLC31A1 (BioGRID) [PMID 33961781]; SMAD2 (BioGRID) [PMID 11094085]; SMAD6 (BioGRID) [PMID 20663871]; SMAD7 (BioGRID) [PMID 20663871]; SNX1 (BioGRID/HPRD) [PMID 11279102]; SNX2 (BioGRID/HPRD) [PMID 11279102]; SNX6 (BioGRID/HPRD) [PMID 11279102]; SYNJ2BP (BioGRID/HPRD) [PMID 11882656]; TGFBR1 (BioGRID/HPRD) [PMID 16845371, 33961781]; TGFBR2 (IntAct/BioGRID) [PMID 26186194, 28514442, 33961781]; TGFBRAP1 (HPRD) [PMID 11278302]; TMEM30A (IntAct/BioGRID) [PMID 26186194, 28514442, 33961781]; TNFRSF10B (BioGRID) [PMID 33961781]; UPK3BL1 (BioGRID) [PMID 33961781]; VIRMA (BioGRID) [PMID 29507755]; ZNRF4 (IntAct/BioGRID) [PMID 28514442].